Curated Gene Ontology annotations of one organism
Evidence codes: EXP inferred from experiment; IDA direct assay; ISS sequence or structural similarity

acyl-CoA metabolic process (biological process, GO:0006637)
- icmF (Fused isobutyryl-CoA mutase): involved in, IDA PMID:19864421

ectoine catabolic process (biological process, GO:0042400)
- ectD (Ectoine dioxygenase): involved in, ISS

glycerol metabolic process (biological process, GO:0006071)
- glpK (Glycerol kinase): involved in, ISS

2-oxoglutarate-dependent dioxygenase activity (molecular function, GO:0016706)
- ectD: enables, ISS

glycerol kinase activity (molecular function, GO:0004370)
- glpK: enables, ISS

glycine-tRNA ligase activity (molecular function, GO:0004820)
- glyQS (Glycine--tRNA ligase): enables, ISS

iron ion binding (molecular function, GO:0005506)
- ectD: enables, ISS

isobutyryl-CoA mutase activity (molecular function, GO:0047727)
- icmF: enables, IDA PMID:19864421

maleate isomerase activity (molecular function, GO:0050076)
- maiA (Maleate isomerase): enables, EXP PMID:20677745

protein dimerization activity (molecular function, GO:0046983)
- glyQS: enables, ISS

Organism: Nocardia farcinica IFM 10152
